Cell type: B cell, Lymphoid tissue, B-Cell Lymphoma
Species: Homo sapiens
Database: CellMarker 2.0
Cell Ontology: CL:0000236
Papers: Primary central nervous system mucosa-associated lymphoid tissue lymphoma: case report and literature review. Clinical lymphoma & myeloma 2009 (PMID 19525185)
Tissue: Lymphoid tissue
Condition: B-Cell Lymphoma

Marker genes (3):
- CD79A (CD79a molecule): experiment (PMID 19525185)
- CD19 (CD19 molecule): experiment (PMID 19525185)
- MS4A1 (membrane spanning 4-domains A1): reported as CD20; experiment (PMID 19525185)
